Structure: cercus
Species: Drosophila melanogaster
Database: Alliance of Genome Resources curated wild-type expression
Description: Paired tergite that lies immediately lateral to the anus in males. There are two of these in a male individual.
Identifier: FBbt:00004844
Synonyms: abdominal tergite 10; anal plate
Parent terms: is a abdominal tergite; is a periphallic sclerite; part of male analia

Genes expressed here (15):
- 18w (18 wheeler): (embryonic stage 12, RNA in situ) PMID:7600965; (embryonic stage 16, northern) PMID:7848870; 7 more
- Cyp49a1 (Cytochrome P450 49a1): (embryonic stage 14, RNA in situ) PMID:19289821; (embryonic stage 16, RNA in situ) PMID:19289821; 2 more
- Dll (Distal-less): (adult stage, in situ reporter) PMID:10476966; (adult stage, in situ reporter) PMID:10446270
- dsx (doublesex): (adult stage, in situ reporter) PMID:20454565; (adult stage, in situ reporter) PMID:24991959; 1 more
- elav (embryonic lethal abnormal vision): (adult stage, in situ reporter) PMID:27855059
- Fhos (Formin homology 2 domain containing): (embryonic stage 16, RNA in situ) PMID:24553290; (embryonic stage 16, in situ reporter) PMID:24553290
- Gmap (Golgi microtubule-associated protein): (embryonic stage 16, RNA in situ) PMID:16904228
- Gr68a (Gustatory receptor 68a): (adult stage, in situ reporter) PMID:18802468
- hry (hairy): (embryonic stage 16, immunohistochemistry) PMID:2612375; (embryonic stage 14, immunohistochemistry) PMID:2612375; 1 more
- ine (inebriated): (embryonic stage 14, RNA in situ) PMID:8917579; (embryonic stage 15, RNA in situ) PMID:8917579; 3 more
- mthl1 (methuselah-like 1): (embryonic stage 16, RNA in situ) PMID:22711569
- NaCP60E (Na channel protein 60E): (adult stage, immunohistochemistry) PMID:12488978
- Parp1 (Poly-(ADP-ribose) polymerase 1): (embryonic stage 16, northern) PMID:9565614
- pit (pitchoune): (embryonic stage 11, RNA in situ) PMID:9716523
- y (yellow): (embryonic stage 17, RNA in situ) PMID:2550760
